Organism: Caenorhabditis elegans
Source: Gene Ontology annotations
Aspect: molecular function
Evidence codes: IDA direct assay

Genes annotated directly (1):
- ZK1098.3 (uncharacterized protein): enables, IDA PMID:41183359

GO term: class II DNA-(apurinic or apyrimidinic site) endonuclease activity
Catalysis of the hydrolysis of ester linkages immediately 5' to an apurinic/apyrimidinic (AP; also called abasic) site within a deoxyribonucleic acid molecule by creating internal breaks, generating a single-strand break with 5'-deoxyribose phosphate and 3'-hydroxyl ends.
Identifier: GO:0052720
Synonyms: class II DNA-(apurinic or apyrimidinic site) lyase activity
Parent terms: is a DNA-(apurinic or apyrimidinic site) endonuclease activity; is a DNA endonuclease activity, producing 5'-phosphomonoesters
